# lipid metabolism variant

Organism: Caenorhabditis elegans
Source: WormBase phenotype annotations
Further genes annotated only to more specific terms: 768

Animals exhibit variations in any process that involves the maintenance, biosynthesis or accumulation of an internal store of lipid within the organism or cell compared to control.

Genes whose perturbation gives this phenotype (36):
- mgl-3 (G-protein coupled receptors family 3 profile domain-containing protein): (RNAi) WBPaper00005655
- cav-2 (Caveolin-2): (allele) WB:WBVar00249442
- kin-2 (cAMP-dependent protein kinase regulatory subunit): (RNAi) WBPaper00058996
- mdt-15 (Mediator of RNA polymerase II transcription subunit 15): (allele) WBPaper00045290; (RNAi) WBPaper00027707; (RNAi) WBPaper00045290
- aak-2 (5'-AMP-activated protein kinase catalytic subunit alpha-2): (RNAi) WBPaper00058996
- pept-1 (Peptide transporter family 1): (allele) WBPaper00035322; (RNAi) WBPaper00040287
- mboa-7 (Membrane-bound acylglycerophosphatidylinositol O-acyltransferase mboa-7): (allele) WBPaper00041372
- cyp-31A2 (CYtochrome P450 family): (RNAi) WBPaper00033072
- gpx-1 (Glutathione peroxidase 1): (RNAi) WBPaper00040287
- glc-3 (Ig-like domain-containing protein): (allele) WBPaper00059441
- daf-11 (Receptor-type guanylate cyclase daf-11;guanylate cyclase): (allele) WBPaper00059441
- nhr-8 (Nuclear hormone receptor family member nhr-8): (RNAi) WBPaper00045546
- atgl-1 (PNPLA domain-containing protein;Patatin-like phospholipase domain-containing protein atgl-1): (RNAi) WBPaper00058996
- atg-18 (Autophagy-related protein 18): (RNAi) WBPaper00040180
- nhr-49 (NR LBD domain-containing protein;Nuclear hormone receptor family member nhr-49): (RNAi) WBPaper00058996
- klf-3 (Kruppel-like factor 3): (allele) WBPaper00039810
- vps-34 (Phosphatidylinositol 3-kinase catalytic subunit type 3): (RNAi) WBPaper00040180
- F54H5.11 (ncRNA): (allele) WBPaper00039810
- inx-19 (Innexin-19): (allele) WBPaper00059441
- nsy-1 (Mitogen-activated protein kinase kinase kinase nsy-1;mitogen-activated protein kinase kinase kinase): (allele) WBPaper00059441
- let-363 (Target of rapamycin homolog): (RNAi) WBPaper00006252; (RNAi) WBPaper00040180
- fat-6 (Delta(9)-fatty-acid desaturase fat-6): (RNAi) WBPaper00045290
- paqr-2 (Adiponectin receptor protein): (allele) WBPaper00039827
- pha-4 (Defective pharyngeal development protein 4): (RNAi) WBPaper00040180
- sams-1 (putative S-adenosylmethionine synthase 1): (RNAi) WBPaper00038215
- pmt-1 (Phosphoethanolamine N-methyltransferase 1): (RNAi) WBPaper00038215
- lipl-4 (Lipase lipl-4): (RNAi) WBPaper00040180
- daf-16 (Forkhead box protein O): (RNAi) WBPaper00040180
- vit-6 (Vitellogenin-6): (RNAi) WBPaper00042464
- smu-2 (Smu-2 suppressor of mec-8 and unc-52 protein): (RNAi) WBPaper00005655
- chup-1 (Cholesterol uptake protein 1): (RNAi) WBPaper00040950
- sbp-1 (Processed sterol regulatory element binding protein sbp-1): (RNAi) WBPaper00027707
- acs-10 (fatty Acid CoA Synthetase family): (RNAi) WBPaper00005655
- rab-5 (small monomeric GTPase): (RNAi) WBPaper00030935
- bec-1 (Beclin homolog): (RNAi) WBPaper00046972
- daf-2 (Insulin-like receptor subunit beta;Protein kinase domain-containing protein;receptor protein-tyrosine kinase): (allele) WBPaper00038233

Identifier: WBPhenotype:0000725
Parent terms: is a organism metabolism processing variant
Child terms with annotated genes: lipid composition variant (90); lipid synthesis defective (5); fat content variant (752); lipid synthesis increased (3); cholesterol depletion hypersensitive (4); lipid hydrolysis regulation variant (4); lipid modification variant (1); cholesterol depletion resistant (1)
